Set: 16166195-Table2a
Species: Homo sapiens
Database: Harmonizome dataset GeneSigDB Published Gene Signatures
Study: PMID:16166195
Link: http://genesigdb.org/genesigdb/signaturedetail.jsp?signatureId=16166195-Table2a
Set type: PubMedID
Association: gene-PubMedID associations by PubMedID of publication reporting gene signature
Measurement: association by data aggregation

Genes (24):
- TPD52L1 (TPD52 like 1)
- PCSK1N (proprotein convertase subtilisin/kexin type 1 inhibitor)
- CA5B (carbonic anhydrase 5B)
- CCDC70 (coiled-coil domain containing 70)
- EPPIN (epididymal peptidase inhibitor)
- B4GALNT1 (beta-1,4-N-acetyl-galactosaminyltransferase 1)
- CDO1 (cysteine dioxygenase type 1)
- SERPINA12 (serpin family A member 12)
- NAGS (N-acetylglutamate synthase)
- STARD10 (StAR related lipid transfer domain containing 10)
- ZCCHC18 (zinc finger CCHC-type containing 18)
- CCT3 (chaperonin containing TCP1 subunit 3)
- BTNL10P (butyrophilin like 10, pseudogene)
- SERPINA5 (serpin family A member 5)
- MCF2 (MCF.2 cell line derived transforming sequence)
- CLSTN1 (calsyntenin 1)
- CORIN (corin, serine peptidase)
- SERPINA3 (serpin family A member 3)
- HOPX (HOP homeobox)
- GPD1 (glycerol-3-phosphate dehydrogenase 1)
- SLC22A4 (solute carrier family 22 member 4)
- TUBB3 (tubulin beta 3 class III)
- DRD4 (dopamine receptor D4)
- MECOM (MDS1 and EVI1 complex locus)
